Organism: Homo sapiens
Source: ChEA3 tissue library, lymphatic
Content: genes co-expressed with the factor in samples of this tissue

Co-expressed genes (300):
RP11-1023L17.1, KIAA2012, IGFL4, ZC3H6, ZNF417, GANC, RBM12B, ZNF765, RP11-10O17.1, GPATCH2L, HLA-L, USP49, ZNF891, LRIG2, TPTEP1, RP11-252A24.2, ZNF529, RP11-124L9.2, DMAC2L, RP11-345P4.6, LINC01347, CECR7, DLEU1, CROCCP3, ZNF605,
TIMM23B, CREB1, KIF27, GTF2IP12, LRRC37B, DET1, ZNF383, SLC35A3, ZNF701, TAC4, ANKRD36C, EPC1, DUOX1, SPDYE1, RP11-33B1.1, SLC71A3P, ZNF345, MAPKAPK5, C12orf60, ZNF286B, SPDYE5, RP11-646I6.3, ZNF154, INO80D, ZNF813,
ZNF493, TET1, TMEM161B, ACOT11, BMS1P1, STXBP4, TRIM17, RRN3P3, GTF2IP7, LCORL, MYOM3, WHAMMP3, L3MBTL1, LINC00680, LCOR, CTD-2554C21.2, ZC3H12B, RIC1, ARHGEF38, ZNF969P, NOS2P3, FDPSP7, ZNF785, FBXW8, RP11-58E21.1,
GUSBP1, LASP1NB, ARK2N, ZNF596, AP000304.12, SMIM8, IPO5P1, GUSBP2, PUS7L, BCLAF3, SUZ12P1, PIGL, IYD, DUSP19, SPDYE15, ZNF839, ZNF718, WDR70, NBPF12, ANKRD20A11P, PARGP1, RP11-1277A3.2, FBXO24, XKR4, MCPH1,
SMG1P6, RP11-504P24.3, MTERF1, CFAP92, DNASE1, ZNF550, XKR5, RP11-106M3.2, AC005154.7, ARHGAP11B, CHFR, POLR1HASP, ZNF525, STPG4, CH17-472G23.2, TULP4, RP11-100G15.12, H1-12P, NKAPP1, CSNK1G1, IQCC, SPDYE6, SCAND2P, ERCC4, AC008132.13,
TAF1, NUMA1, CASP8AP2, CHRNB2, NBPF11, GNRHR, RP1-283E3.4, MRPS31P5, TEX21P, LRRC37A17P, TMEM260, ZNF717, TRMT44, SCN3A, SLC25A24P1, SGO1, FOXN3, CLUHP3, ZNF137P, AC093642.5, CTD-2311M21.2, ZNF518A, ACYP2, KCNJ13, PTCH2,
SLCO5A1, RP5-1063M23.3, MLYCD, CFAP70, ZNF778, PARG, ZFP90, C2orf92, RPSAP41, RP11-467J12.4, RP11-206L10.8, MRPS6P2, BMS1P2, RP1-274L7.4, UBE2Q2P1, SPDYE2B, BRI3BP, ZNF141, ZBTB35, STARD5, SETMAR, SUGT1P2, PGM5P2, LRRC37A, KIZ,
RP11-384K6.6, TMF1, PDXDC2P, HMGN2P28, ERVK3-1, AP000347.2, DNAJB13, CACNB4, ZNF761, MRPS31P4, RP5-1021I20.4, HEATR4, ZNF385C, CCDC200, DIS3L, CFAP44, DPY19L2P2, PDPK1, JRK, NSUN6, RP11-15H20.8, EDRF1, ANOS2P, AC092835.2, SMG1,
ROCK1, TRGV2, PRIM2, ZNF43, UBE2Q2P2, ADCY10P1, BCORP1, OR7E126P, RP11-574K11.31, Z97634.3, SDHAP1, ABO, NCBP3, RP11-496H1.1, TAB3, TPTE2P2, RP11-128B16.5, SPDYE18, R3HDM2, CWF19L1, NBPF1, CCDC180, ZKSCAN2, CTD-3105H18.18, RP11-726G1.1,
EIF4ENIF1, ANKRD20A5P, FER1L5, RP11-146B14.1, RP11-274B21.13, NFATC3, RP11-69A21.2, AC130709.1, FGF11, RAB11FIP2, RP4-614O4.11, H2BC18, BMS1P4, TBC1D26, FAM238A, CCDC148, THUMPD3, DEFB109B, SMG1P2, PFN1P8, EXO5, ZNF512, MRLN, PTP4A1P6, CCDC32,
HNRNPA1P62, CTD-2116N17.1, RBM4B, PRPF18, FSIP2, HLA-DPB2, LRRC37BP1, BRD3OS, TTBK2, ANKRD18A, ZKSCAN7, DCP1A, RP3-370M22.8, WEE2, ZRANB1, LIMD1, DIS3L2, CSPG4P12, RP11-248C1.3, CICP16, AKAP13, ALG1L2, ZC3H10, ULK4, RP13-726E6.2,
GHRL, ANTXRL, RP11-43F13.1, AC007875.2, THAP9, WDR89, CTD-2547E10.6, LRRC8B, SMG1P1, SHISA6, CCDC179, ZNF280D, AC006116.20, DNM1P51, TMEM191C, RP11-508N22.9, CC2D2B, NBPF5P, CALCB, CCDC150P1, LRRC77P, CROCCP2, RP11-192I24.1, RALGPS1, IQCH

Transcription factor: ZNF519 (zinc finger protein 519)
